# pollen tube development

Organism: Arabidopsis thaliana
Source: Gene Ontology annotations
Aspect: biological process
Evidence codes: IBA biological aspect of ancestor; IEA electronic annotation; IGI genetic interaction; IMP mutant phenotype; TAS traceable author statement

The process whose specific outcome is the progression of a pollen tube over time, from its initial formation to a mature structure.

Genes annotated directly (41):
- AT1G16570 (UDP-Glycosyltransferase superfamily protein): involved in, IMP PMID:25919390
- AT2G33420 (hypothetical protein (DUF810)): acts upstream of or within, IMP PMID:26754669
- AT2G34590 (Transketolase family protein): acts upstream of or within, IMP PMID:19237690
- AT2G35070 (uncharacterized protein): acts upstream of or within, IMP PMID:19237690
- AT2G41930 (Protein kinase superfamily protein): acts upstream of or within, IMP PMID:15342534
- AT3G05000 (Transport protein particle (TRAPP) component): acts upstream of or within, IMP PMID:19237690
- AT3G05770 (uncharacterized protein): acts upstream of or within, IMP PMID:19237690
- AT4G38350 (Patched family protein): acts upstream of or within, IGI with AT1G42470 PMID:26007685
- AT5G04480 (UDP-Glycosyltransferase superfamily protein): acts upstream of or within, IMP PMID:25442716
- ATCSLC08 (Glycosyl transferase family 2 protein): involved in, IMP PMID:32737163; IEA
- AtkdsA1 (Aldolase-type TIM barrel family protein): involved in, IMP PMID:18503041
- ATKDSA2 (Aldolase superfamily protein): involved in, IMP PMID:18503041
- CSI1 (binding protein): involved in, IMP PMID:22294619
- CSLC04 (Cellulose-synthase-like C4): involved in, IMP PMID:32737163; IEA
- CSLC12 (Cellulose-synthase-like C12): involved in, IMP PMID:32737163; IEA
- CSLC5 (Cellulose-synthase-like C5): involved in, IMP PMID:32737163; IEA
- CSLC6 (Cellulose-synthase-like C6): acts upstream of or within, IMP PMID:19237690 | involved in, IMP PMID:32737163; IEA
- CYP722A1 (cytochrome P450, family 722, subfamily A, polypeptide 1): involved in, IBA
- CYP88A3 (cytochrome P450, family 88, subfamily A, polypeptide 3): involved in, IBA
- EDA30 (O-fucosyltransferase family protein): acts upstream of or within, IMP PMID:19237690
- EDA5 (Exostosin family protein): acts upstream of or within, IMP PMID:19237690
- FUM1 (fumarase 1): acts upstream of or within, IMP PMID:19237690
- GAF1 (Polymerase/histidinol phosphatase-like protein): acts upstream of or within, IMP PMID:22509260
- GCD1 (ribosomal protein L20): involved in, IMP PMID:23085019
- GLCAK (glucuronokinase G): acts upstream of or within, TAS PMID:19951951
- KAO2 (ent-kaurenoic acid hydroxylase 2): involved in, IBA
- KCS5 (3-ketoacyl-CoA synthase 5): acts upstream of or within, IMP PMID:19237690
- LEA18 (Late embryogenesis abundant protein, group 1 protein): acts upstream of or within, IMP PMID:19237690
- LPPgamma (Phosphatidic acid phosphatase (PAP2) family protein): acts upstream of or within, IMP PMID:17652095
- MEE18 (maternal effect embryo arrest 18): acts upstream of or within, IMP PMID:19237690
- MEE25 (NAD(P)-binding Rossmann-fold superfamily protein): acts upstream of or within, IMP PMID:19237690
- MFDX1 (mitochondrial ferredoxin 1): acts upstream of or within, IMP PMID:19237690
- MGP4 (Nucleotide-diphospho-sugar transferase family protein): acts upstream of or within, IMP PMID:21288267
- OASC (O-acetylserine (thiol) lyase isoform C): acts upstream of or within, IMP PMID:19237690
- PPR2 (Tetratricopeptide repeat (TPR)-like superfamily protein): acts upstream of or within, IMP PMID:19237690
- RABA4D (RAB GTPase homolog A4D): acts upstream of or within, IGI with REN1 PMID:19108776
- REN1 (Rho GTPase activation protein (RhoGAP) with PH domain-containing protein): acts upstream of or within, IMP PMID:19108776
- SEC3A (exocyst complex component sec3A): acts upstream of or within, IMP PMID:27516531
- UNE5 (thioredoxin family protein): acts upstream of or within, IMP PMID:19237690
- UNE7 (Core-2/I-branching beta-1,6-N-acetylglucosaminyltransferase family protein): acts upstream of or within, IMP PMID:19237690
- UNE9 (Cytochrome P450 superfamily protein): acts upstream of or within, IMP PMID:19237690

Further genes annotated to more specific terms (190):
ABCG28 ACAT2 ADF10 ADF5 AGC1.5 AGC1.7 AGP11 AGP6 ALA3 ANN5 ARAC5 ARO1 AT1G03010 AT1G03050 AT1G04880 AT1G10770 AT1G11362 AT1G11593 AT1G15330 AT1G31450 AT1G31780 AT1G34350 AT1G48010 AT1G49490 AT1G50120
AT1G50325 AT1G50340 AT1G53690 AT1G54280 AT1G60420 AT1G61795 AT1G63530 AT1G65240 AT1G73430 AT2G07020 AT2G15880 AT2G32788 AT2G34480 AT2G35615 AT2G37540 AT2G41970 AT2G47050 AT3G02810 AT3G13900 AT3G17230 AT3G19020 AT3G26870 AT3G27999 AT3G48820 AT4G02650
AT4G03945 AT4G08850 AT4G08869 AT4G08875 AT4G21323 AT4G21745 AT4G28650 AT4G33970 AT4G34600 AT5G11980 AT5G14850 AT5G16500 AT5G26720 AT5G28470 AT5G36260 AT5G45840 AT5G46220 AT5G49680 AT5G59700 ATBET12 ATERDJ3A BGLU14 BIP3 BS14A CALS5
CBL1 CBL9 CBSX4 CDC48 CDI CHX21 CHX23 CKS CNGC18 CNGC7 CNGC8 COBL10 COBL11 CSLA07 CXE18 FH3 FIM5 GAUT13 GAUT14 GEX3 GR1 HAP2 HERK1 IPK2a IPK2BETA
IPT7 KLCR2 LARP6c LRE LURE1.1 LURE1.2 LURE1.3 LURE1.4 MAA3 MAGO MAT3 MEE14 MGP2 MGP3 MIRO1 MLO5 MLO9 MPK3 MPK4 MPK6 MYB120 MYB98 NAS1 NAS2 NAS3
NAS4 NMNAT NTRA NTT OASA1 OASB PATL1 PGSIP6 PI-4KBETA1 PI-4KBETA2 PIP5K4 PIP5K5 PLA2-BETA PLA2-DELTA PLA2-GAMMA PMEI1 PMEI2 POD1 POK POP2 PPME1 PRK2A PRK3 PRK6 PTR5
RAB1A RAB1C RALFL15 RALFL8 RALFL9 REP RGTB1 RIC1 RIC10 RIC2 RIC3 RIC4 RIC5 RIC6 RIC7 ROP1 ROP2 ROPGEF1 ROPGEF12 SEC15A SEC15B SETH1 SETH2 SIP2;1 SIZ1
sks12 SPIK SYP124 TAFII59 TCTP TFIIB TOPP8 TOPP9 VCL1 VGD1 XIC XIE XPL1 XPO1A XPO1B

Identifier: GO:0048868
Parent terms: is a developmental process involved in reproduction; is a anatomical structure development; part of pollination
Child terms with annotated genes: pollen tube growth (150); pollen tube adhesion (2); pollen tube guidance (54)
